Organism: Xenopus laevis
Source: Alliance of Genome Resources disease annotations
Evidence codes: IEA electronic annotation

Associated genes (1):
- gsr.L (glutathione reductase L homeolog): implicated via orthology, IEA based on GSR (Hsa)

Disease: congenital nonspherocytic hemolytic anemia 10
A congenital nonspherocytic hemolytic anemia that has material basis in homozygous or compound heterozygous mutation in the GSR gene on chromosome 8p21.
Identifier: DOID:0051009
Synonyms: CNSHA10; Hemolytic Anemia due to Deficiency of Glutathione Reductase, in Red Cells; Hemolytic Anemia due to Glutathione Reductase Deficiency
Parent terms: is a congenital nonspherocytic hemolytic anemia
